FGFR2 (fibroblast growth factor receptor 2)
Homo sapiens, KEA3, PIPs library

Content: binding partners predicted by PIPs

Interacting proteins (8):
EFNB2, EPHB1, EPO, FYN, KIT, STAT5A, STAT5B, STAT6
